Disease: Charcot-Marie-Tooth disease axonal type 2Z
Species: Danio rerio
Database: Alliance of Genome Resources disease annotations
Description: A Charcot-Marie-Tooth disease type 2 that has material basis in heterozygous mutation in the MORC2 gene on chromosome 22q12.
Identifier: DOID:0110181
Synonyms: Charcot-Marie-Tooth disease, axonal, autosomal dominant, type 2Z; CHARCOT-MARIE-TOOTH NEUROPATHY, TYPE 2Z; CMT2Z
Parent terms: is a Charcot-Marie-Tooth disease type 2; is a autosomal dominant disease
Evidence codes: IEA electronic annotation

Associated genes (1):
- morc2 (MORC family CW-type zinc finger 2): implicated via orthology, IEA based on MORC2 (Hsa), Morc2a (Mmu)
